Organism: Drosophila melanogaster
Source: Alliance of Genome Resources disease annotations
Evidence codes: IEA electronic annotation

Associated genes (2):
- CG31139 (uncharacterized protein): implicated via orthology, IEA based on POGLUT1 (Hsa)
- rumi (rumi): implicated via orthology, IEA based on POGLUT1 (Hsa)

Disease: autosomal recessive limb-girdle muscular dystrophy type 2Z
An autosomal recessive limb-girdle muscular dystrophy that is characterized by young-adult onset of slowly progressive proximal upper and lower limb muscle weakness and atrophy and that has material basis in homozygous mutation in the POGLUT1 gene on chromosome 3q13.
Identifier: DOID:0080762
Synonyms: AUTOSOMAL RECESSIVE LIMB-GIRDLE MUSCULAR DYSTROPHY TYPE 2R1; LGMD2Z; LGMDR21; LGMD type 2Z; limb-girdle muscular dystrophy 21; limb-girdle muscular dystrophy type 2Z
Parent terms: is a autosomal recessive limb-girdle muscular dystrophy
